Organism: Danio rerio
Source: ZFIN single-gene phenotypes, by affected structure or process
Aspect: zebrafish anatomy

Genes whose perturbation gives this phenotype (11):
- chd7 (chromodomain helicase DNA binding protein 7): (decreased amount) AB + MO2-chd7 ZDB-PUB-180122-2; (decreased amount) chd7<ck004a/ck004a> ZDB-PUB-180122-2
- cygb1 (cytoglobin 1): (decreased amount) cygb1<sud20/sud20> (RW) ZDB-PUB-201229-21
- dio3b (iodothyronine deiodinase 3b): (increased amount) WT + MO1-dio3b ZDB-PUB-121205-29
- dmrt2b (doublesex and mab-3 related transcription factor 2b): (neural crest decreased amount) ba2Tg; ioz15Tg + MO3-dmrt2b ZDB-PUB-181021-1
- gdf3 (growth differentiation factor 3): (absent) gdf3<fb20a/fb20a> ZDB-PUB-180802-10
- hspg2 (heparan sulfate proteoglycan 2): (decreased amount) AB + MO4-hspg2 ZDB-PUB-210309-5
- myf5 (myogenic factor 5): (has fewer parts of type cranial neural crest) AB + MO3-myf5 + MO4-tp53 ZDB-PUB-130905-15; (has fewer parts of type chondroblast) AB + MO3-myf5 + MO4-tp53 ZDB-PUB-130905-15; (absent) AB + MO3-myf5 + MO4-tp53 ZDB-PUB-130905-15; 2 more
- nucleolin (nucleolin multifunctional protein): (decreased distribution) ncl<hi2078Tg/hi2078Tg> (AB/TU) ZDB-PUB-220629-7
- phf8 (PHD finger protein 8): (deformed) WT + MO1-phf8 ZDB-PUB-100719-42
- rarga (retinoic acid receptor gamma a): (immature) WT + MO1-rarga ZDB-PUB-081022-38
- thraa (thyroid hormone receptor alpha a): (decreased amount) WT + MO2-thraa ZDB-PUB-121205-29

Further genes annotated to more specific terms (48):
unm_tn20c, med14, unm_tp230, unm_tn14, kat2a, unm_ty17b, smarcal1, unc45a, unm_tc294a, cdc16, unm_tm9d, unm_tm42d, unm_tm102e, unm_tg279, unm_ty224, unm_th9, edn1, lrp5, tcf21, pold1, dul, acvr2aa, unm_tg239a, unm_tm88e, pax1b,
unm_ty5, pax1a, ser, unm_ty7c, nkx2-5, foxi1, tfap2a, pio, vegfaa, rerea, unm_tt227c, unm_tq235b, pknox1.2, stat4, unm_tp46, prdm1a, trpm7, unm_tw4, klf2a, mars1, nup62l, unm_tj229g, kat2b

Phenotype: pharyngeal arch 5
Identifier: ZFA:0001608
Synonyms: branchial arch 3; gill arch 3; visceral arch 5
Parent terms: is a pharyngeal arch 3-7
Child terms with annotated genes: pharyngeal arch 5 skeleton (44); aortic arch 5 (6)
